Meckel-Gruber syndrome
Homo sapiens, Enrichr library DisGeNET

Set type: genes associated with a disease
Resource: https://www.disgenet.org

Genes (25):
B9D1, B9D2, CC2D2A, CEP290, CEP55, CNTLN, CSPP1, EVC2, EXOC3L2, EXOC4, JBS, KIAA0586, MKS1, RPGRIP1, RPGRIP1L, TCTN1, TCTN2, TMEM107, TMEM138, TMEM216, TMEM231, TMEM237, TMEM67, TXNDC15, WDPCP
